Set: infiltration
Species: Homo sapiens
Database: Harmonizome dataset GeneRIF Biological Term Annotations
Set type: biological term
Association: gene-biological term associations from literature-supported statements describing functions of genes
Measurement: association by literature curation

Genes (218):
ABCB1, ACE2, ADAM28, ADRB3, AIF1, AKR1B1, ALOX15, ANGPT2, ANGPTL2, ANXA2, APP, AQP1, AQP3, AQP8, ARID1A, BIRC5, BRAF, BSG, BTN3A2, C3, CADM1, CALCA, CALR, CAPN3, CCL2,
CCL22, CCL26, CCL27, CCL28, CCL5, CCL7, CCN3, CCND1, CCR1, CCR10, CCR2, CCR4, CCR5, CD163, CD274, CD34, CD38, CD4, CD40, CD40LG, CD44, CDH1, CDKN1B, CEACAM1, CGB3,
CKAP4, CLDN1, CLU, CNR2, CNTN1, CRYAB, CSF1, CSF3, CSF3R, CTNNB1, CTSB, CX3CL1, CX3CR1, CXCL1, CXCL10, CXCL12, CXCL14, CXCL5, CXCL8, CXCR2, CXCR3, CXCR4, DOCK2, EBAG9, EGFR,
ELANE, ELMO1, ENAH, ENPP3, EPAS1, ERBB2, ETV5, F2RL1, FAS, FASLG, FGF18, FIP1L1, FOXP3, GCNT1, GDF5, GLI1, GPNMB, GRK2, GRN, GSK3B, GZMB, HCLS1, HDAC1, HIF1A, HLA-G,
HMGB1, HMOX1, HOXB5, HPSE, ICAM1, IDO1, IL12A, IL17A, IL18, IL1B, IL36A, IL36B, IL36G, IL36RN, IL4, IL5, IL6, ITGA4, ITGAL, ITGAX, ITGB1, JAK2, KCNMA1, KISS1, KITLG,
LGALS1, LGALS3, LIF, LTBP1, LYVE1, MAML1, MARVELD2, MET, MGMT, MIF, MITF, MME, MMP1, MMP12, MMP2, MMP7, MMP8, MMP9, MPO, MSR1, MUC1, NDRG1, NDRG2, NET1, NFIB,
NFKB1, NGF, NME1, NOS2, OCLN, PARP1, PDCD1, PDGFRA, PDPN, PGF, PLAU, PLAUR, PLIN2, PSMC1, PTCH1, PTEN, PTGER1, PTGER4, PTGS2, PTK2, RARRES2, RTN4, S100A8, S100A9, SELE,
SELL, SELP, SELPLG, SEMA3A, SHH, SMAD7, SOCS5, SPAM1, SPARC, STAB1, STAT3, SYK, TBX21, TGFB1, TGM2, THBD, TIAM1, TIMP1, TLR10, TLR2, TNF, TNFRSF6B, TNFSF13, TNFSF4, TP53,
TRA, TSLP, TSPAN1, TXN, TXNIP, ULBP2, VASP, VCAM1, VEGFA, VEGFC, VIM, VSIG4, WASF2, WASL, WNT5A, WT1, XCL1, ZFP36
